Organism: Mus musculus
Source: miEAA, GO Annotations indirect mature

microRNAs (8):
- mmu-miR-185-5p
- mmu-miR-1943-5p
- mmu-miR-3086-5p
- mmu-miR-3473a
- mmu-miR-362-5p
- mmu-miR-509-3p
- mmu-miR-741-3p
- mmu-miR-882

microRNA set: aldehyde oxidase activity (GO:0004031)
